Organism: Homo sapiens
Source: Enrichr library Rummagene kinases
Set type: gene sets mined from supplementary tables of open-access papers
Resource: https://rummagene.com/

Genes (56):
RIPK3, RNF10, RNF139, RNF146, RNF19B, RNF2, RNF216, RNF5, RNFT1, RNH1, RPL10L, RPS6KA5, RRBP1, RRP12, RSPH3, RUNX1, RXRA, S100A6, S100PBP, SAE1, SAFB, SALL2, SAP18, SATB2, SCAF4,
SCAP, SCAPER, SCCPDH, SCO1, SDHA, SEC22B, SENP1, SENP3, SEPTIN7, SERPINB9, SERTAD1, SESN3, SETD4, SGK1, SH3BP4, SH3GLB1, SIAH1, SIK3, SIKE1, SIL1, SIRT1, SIRT3, SKI, SKIL, SLC18A2,
SLC18A3, SLC1A5, SLC25A31, SLC2A1, SLC2A14, SLC2A3

Gene list: PMC4384327-12859 2014 432 MOESM6 ESM.pdf-34-RIPK2 RIPK2
Study: PMC4384327
